PMC5078889-12916 2016 705 MOESM1 ESM.docx-1-MITF MITF
Homo sapiens, Enrichr library Rummagene transcription factors

Study: PMC5078889
Set type: gene sets mined from supplementary tables of open-access papers
Resource: https://rummagene.com/

Genes (32):
- KMT2A (lysine methyltransferase 2A)
- MLH1 (mutL homolog 1)
- MPL (MPL proto-oncogene, thrombopoietin receptor)
- MSH2 (mutS homolog 2)
- MSH6 (mutS homolog 6)
- MTOR (mechanistic target of rapamycin kinase)
- MUTYH (mutY DNA glycosylase)
- MYD88 (MYD88 innate immune signal transduction adaptor)
- NF1 (neurofibromin 1)
- NF2 (NF2, moesin-ezrin-radixin like (MERLIN) tumor suppressor)
- NFE2L2 (NFE2 like bZIP transcription factor 2)
- NKX2-1 (NK2 homeobox 1)
- NOTCH1 (notch receptor 1)
- NOTCH2 (notch receptor 2)
- NPM1 (nucleophosmin 1)
- NRAS (NRAS proto-oncogene, GTPase)
- NTRK1 (neurotrophic receptor tyrosine kinase 1)
- NTRK3 (neurotrophic receptor tyrosine kinase 3)
- PALB2 (partner and localizer of BRCA2)
- PAX5 (paired box 5)
- PBRM1 (polybromo 1)
- PDGFRA (platelet derived growth factor receptor alpha)
- PDGFRB (platelet derived growth factor receptor beta)
- PIK3CA (phosphatidylinositol-4,5-bisphosphate 3-kinase catalytic subunit alpha)
- PIK3CG (phosphatidylinositol-4,5-bisphosphate 3-kinase catalytic subunit gamma)
- PIK3R1 (phosphoinositide-3-kinase regulatory subunit 1)
- PPP2R1A (protein phosphatase 2 scaffold subunit Aalpha)
- PRDM1 (PR/SET domain 1)
- PTCH1 (patched 1)
- PTEN (phosphatase and tensin homolog)
- PTPN11 (protein tyrosine phosphatase non-receptor type 11)
- RAD51 (RAD51 recombinase)
